GO term: pyramidal neuron development
Species: Homo sapiens
Database: Gene Ontology annotations
Description: The progression of a pyramidal neuron from its initial formation to its mature state.
Identifier: GO:0021860
Parent terms: is a forebrain neuron development; part of pyramidal neuron differentiation
Child terms with annotated genes: pyramidal neuron migration to cerebral cortex (4)
Aspect: biological process
Evidence codes: IEA electronic annotation; ISS sequence or structural similarity

Genes annotated directly (6):
- ATP7A (ATPase copper transporting alpha): involved in, ISS
- FGFR2 (fibroblast growth factor receptor 2): involved in, ISS
- OGDH (oxoglutarate dehydrogenase): involved in, IEA
- PLXNA3 (plexin A3): acts upstream of or within, ISS (occurs in hippocampus CA3; results in development of pyramidal neuron)
- SCYL2 (SCY1 like pseudokinase 2): involved in, ISS; IEA
- UQCRQ (ubiquinol-cytochrome c reductase complex III subunit VII): involved in, IEA

Further genes annotated to more specific terms (4):
- DISC1 (DISC1 scaffold protein)
- ADAT3 (adenosine deaminase tRNA specific 3)
- ADAT2 (adenosine deaminase tRNA specific 2)
- ZMIZ1 (zinc finger MIZ-type containing 1)
